Organism: Mus musculus
Source: miEAA, GO Annotations indirect mature

microRNAs (7):
- mmu-miR-149-5p
- mmu-miR-425-5p
- mmu-miR-125b-5p
- mmu-miR-511-3p
- mmu-miR-335-3p
- mmu-miR-29b-3p
- mmu-miR-3105-5p

microRNA set: response to fungus (GO:0009620)
